# BRD3 (bromodomain containing 3) (part 7 of 7)

Organism: Homo sapiens
Source: GTRD 20.06
Method: at least one ChIP-seq meta-cluster of the factor in the promoter, -1000 to +100 bp from the transcription start site

Bound genes, continued:
ENSG00000240875, MT1E, OTUD3, KBTBD6-DT, SNRPE, MIR142HG, USP41P, IGFLR1, C5orf34, LOC124905119, BAZ2B, RNASE1, SLTM, EPB41, PIP5K1C, ENSG00000261423, LOC101927588, RELB, AP000317.1, ENSG00000277108, TNKS2-DT, KDM4B, ENSG00000240535, DPF3, ENSG00000280003,
AC099541.1, XPO7, STT3A-AS1, UXT, AC112721.2, RABGAP1L-DT, DNPEP-AS1, ENSG00000267827, CACNB3, KIF6, LOC105373953, ATG101, ALDOA, ELF2, LYSMD2, ATAD5, PPP1R15B, EIF4EBP1, SCAF4, AC025442.1, CASC3, ZNF836, POFUT2, RGS14, GAPDHP22,
RAP2A, EXOC8, ALDH1A3, GNGT2, SNAPC1, ARHGAP25, AL117335.1, NOM1, CBLN3, SLC11A2, AC092720.1, RBM15, BRMS1L, RPUSD3, ENSG00000257379, MRPS27, ARPC1A, HECTD3, LOC101928525, MYO9A, MCRIP1, AL137802.2, EFCAB6-DT, CCDC61, ZNF527,
APOC1P1, ENSG00000279362, LINC02983, SLC25A27, NADSYN1, RPL34P3, TUBB4B, ENSG00000224157, MSMP, VPS41, TSPAN32, SOSTDC1, RUSC2, SEC1P, POLDIP3, ENSG00000258989, CRIM1-DT, ENSG00000228432, ADAM12, ENSG00000223813, CPLX1, AC012368.1, LNCEGFL7OS, ERG28, AL357033.1,
PJA2, LSM3, C10orf67, ASL, TREX1, AL139288.1, EARS2, SLC5A6, AC022733.2, PSMD13, MBOAT1, HOMER1, AC105206.1, AP005329.3, ADSS1, ARL3, SCAMP4, NAAA, HSPA1B, ADAT2, TNFRSF10D, SNORA24B, ENSG00000226987, PIGZ, SLC44A2,
RGMB-AS1, CST12P, MIR3613, GNPTAB, ANKS6, TMEM263, FAHD2A, SNRNP70, AC097372.1, RPL11, GPX3, UBE2D1, TWIST2, AC120498.8, ENSG00000228782, ZRANB2, TROAP, PVR, LOC100422399, KCTD21, SF3B4, AC069213.1, ENSG00000249069, ENSG00000225264, ENSG00000277129,
BRCA1, HBP1, PTPRU, ZIC3, DIS3L, MSH5-SAPCD1, S100A7, ENSG00000260498, AC005391.1, CHTF18, COIL, SORCS1, FAM27C, ADAMTS6, NPEPPS, ENSG00000283138, COLGALT1, TMEM253, COL5A1, SNCG, RAB13, LOC124904535, MRPL1, ZBED5-AS1, CCDC71,
MBL1P, HLX, DAPK3, RPL12, CC2D2A, PROSER1, ENSG00000277583, KIF4A, GMPS, OTUD6B, LINC02026, ENSG00000249773, LOC101928188, ANAPC16, MMP2, AL157400.5, PRELID3BP5, WAPL, SLC39A11, NUDT18, NINJ2-AS1, TACO1, ATXN7L3-AS1, ZNF276, PDZD2,
TNNI2, HILPDA-AS1, CLCNKB, LINC02042, SNRPN, TFRC, TNPO3, HOOK2, LIN52, ITPRIP, NAA15, KCNC3, AC011498.1, CARNMT1, ZNF28, TNFSF15, SIGLEC10, MACROD1, TRIM28, ENSG00000258790, TTC28, ELOB, DPH7, CCDC59, SUCLG1,
PGPEP1, RAB10, HCG27, ENSG00000277192, SLC48A1, RBL1, ENSG00000182057, ENSG00000249669, AC133552.5, MIR6749, PSMD14-DT, DHRS4L1, COA6, NDUFA7, LAMA4, ENSG00000279396, DNAAF4-CCPG1, ARL15, PLA2G2C, ZFAT, ROBO4, ENSG00000236409, RPL23AP82, RPLP2P4, PARD6G,
NEK4, ATAD2, THNSL1, TIMM13, PYDC1, RIPK4, CD274, MIR146B, MINDY4, BMS1P1, CMTM8, ZNF653, ENSG00000255104, GPT, BHLHE40, ZNF571-AS1, YAF2, XPO1, ENSG00000276678, SLC38A6, LRRN1, SLC2A3, H3C8, DPP7, CCM2,
ENSG00000250634, PARL, GZF1, DUSP22, CATSPER1, THAP11, PLEKHJ1, LOC124904154, ADGRE2, RNU6-9, PGF, RNF213-AS1, SH2D3C, USP44, ZSCAN29, SOX9-AS1, ACAP3, ENSG00000224358, PSD, ZNF235, QTRT1, FARSA, STX16-NPEPL1, AC020922.4, LINC02614,
IQSEC3, UQCC6, PRRG1, CPQ, EBAG9, HYCC2, RNF8, MLLT1, TNFRSF14, BIRC6, F11-AS1, ZC3H3, COL6A1, ARAP1, ENSG00000280050, CLIC4, CYLD-AS1, RPL37, ZNF699, SLC1A5, BACE2, AC005972.3, DUSP12, TMEM42, SNAPIN,
ASPHD2, NGLY1, DMPK, ATP6V1A, ABTB2, CCDC12, XRN1, OSGEPL1, TRAP1, ENSG00000277867, MICU3, PLXND1, HJURP, ENSG00000257135, ENSG00000260519, AC117383.1, H3C9P, TUBA8, ENSG00000267299, SAMHD1, MRPS7, UCP2, ENSG00000256377, AL158152.2, PCYOX1,
UPF3B, ENSG00000270775, AP001437.1, FAM78A, ATG2A, BAG5, JADE2, FAM76B, ZFYVE27, DGLUCY, HPN, DLG4, CMC2, ADTRP, SAMD4B, LOC107986837, RHOT1, ABI2, ENSG00000258623, BMS1P4, CISD2, HAT1, RGL2, IK, EEF1AKMT2,
AC025437.5, BUD13, GYPC, IER5, ENSG00000227946, ENSG00000278330, KBTBD4, ACACB, CHCHD1, MCPH1, ZNF75A, GNRHR2, ENSG00000272853, ZNF571, PIK3R1, TTC23L, FBXO27, FBXW8, CREBRF, FAAP20, CDKN3, LSM4, ENSG00000267321, KIAA1143, CLU,
MAST1, PHACTR2, ANK3, ATRX, SEPTIN2, ZNF410, CAMK1D, KLF2-DT, TVP23B, LPIN2, RPSAP31, DNAJC25, DHPS, MIPEP, ENSG00000259642, PIGO, BTBD7, SETDB2, RNU1-38P, DCBLD1, MTIF2, SP4, ENSG00000223508, AL359915.1, CYP2W1,
AP001062.2, GALNT7-DT, MORN5, SAXO6, RNU5E-6P, STRN, TSC22D3, PDZD8, IQCC, LOC124902923, CST3, HPD, TMEM160, CYTH3, HDHD3, PWWP2B, ZNF175, ZNF706, ENSG00000280890, ENSG00000256594, ZC3HAV1, IGFBP5, SMAD1, DESI2, ENSG00000272104,
EPS8L3, ENSG00000279673, ENSG00000230990, TAF11, RNF11, RND3, CMPK2, RTN3, SNORD58B, TARS1, RGS4, ENSG00000235790, ENSG00000283619, ECI2, AL669970.2, ABHD4, IDNK, NIPA2, SNPH, TWIST1, OLFML3, MAPRE3, RBM14, TTC14, RLIG1,
ENSG00000217825, ITGB3BP, MIR6803, PDGFA-DT, AC011815.1, SRSF1, HAUS5-DT, FBXL3, PANK3, ENSG00000280351, ENSG00000258465, ZFHX2, AL133396.2, PARP2, FRMD5, AFAP1, CDC20-DT, MICU1, RNU6ATAC, ENSG00000187534, ENSG00000255921, ENSG00000267416, RBFOX2, ENSG00000226862, EDIL3-DT,
NFYC, IL1R1, LOC105369558, TRIM61, PMF1-BGLAP, LINC03013, UIMC1, ZNF365, CDKN2B-AS1, PRPF4, TOB1-AS1, ENSG00000267278, ENSG00000203804, NOL12, SNHG16, ISCU, SIGLEC9, ZMYND10, CCDC146, RNU6-119P, GPRIN3, CHI3L1, IRF2BP1, ANKRD9, ZNF71,
ZNF778, LOC100130587, ID3, AMOTL1, HPGD, CDON, ASB13, ARIH2, PPARD, TMEM68, HMGB1, MAT2B, LOC105372990, EFNA1, TMEM50A, NXT2, AC093512.1, TRIM5, IQCE, ENSG00000258982, AL121992.2, SH3RF1, AC127002.2, LOC105378933, FOSL2,
NUB1, LMBRD2, FHL1, HSPA9, KCTD6, THNSL2, RANBP6, CALCRL, ENSG00000246250, PI4K2B, MPP2, LINC02864, ESR1, Z99289.3, Z93930.3, GTSF1, FMO4, RGS12, BTBD6, PDE3B, ENSG00000236352, TIMCC, P4HA2, MIR3143, TPGS1,
RPS6KA2-IT1, CAPG, ENSG00000266907, ENSG00000233975, WDR5B, SORT1, RBM12, SNX6, AC135782.3, ENSG00000269145, CD44, CCDC117, LOC124904972, CXXC5-AS1, SNAP25-AS1, CYP20A1, KRT20, CYSLTR1, LOC645188, NUDT1, ENSG00000279212, ASAH2B, TZMP1, MIR4740, ARPC1B,
ENSG00000255992, H1-9P, PTP4A2, GET3, PRR5-ARHGAP8, ZCWPW2, ENSG00000265451, DYRK4, SDF2, DNAJC1, EAF2, LMO4, WDR77, PSPC1, TRMT61B, HDAC6, KRTAP3-1, MIR3936HG, INVS, FXYD5, TMEM100, LINC01350, PALB2, LINC02870, MAFF,
SPAG7, CHFR, ENSG00000159239, SLC9A5, ENSG00000273750, BIN3, C1orf105, STIM1-AS1, BEGAIN, ENSG00000271002, FIBCD1, UQCRFS1, CCDC127, NOVA1-DT, PYM1, AC234772.2, MIR200C, UQCRB-AS1, ZNF236, KLHDC1, ENSG00000270332, TMSB10, POP1, MIR1289-1, COG8,
INTU, RN7SL672P, RPS2P32, TSSC4, MAGI2-AS3, EIF4E2, UPF1, EVA1C, LNCOC1, MCOLN1, ENSG00000249820, PXMP4, SNHG5, LINC00869, KIFC2, SAMD9, ENSG00000283321, PRKCA, RHEBL1, ANKRD10, CCDC15, ENSG00000223745, TIMM17B, ENSG00000257725, AP3M1,
UBFD1, ENSG00000259717, RAB3D, ENSG00000196951, MBLAC2, ZNF57, ETV2, ENSG00000267375, EIF2AK3, BIK, KRT222, MIR125B2, ANKRD29, MIR3928, LOC122455340, PLOD1, CROCCP2, TUBA3FP, ATP11B, ATP2C2, ENSG00000258658, NOTCH1, OMA1, CP, MIR4519,
SRPRB, NOSIP, WNT5B, TOMM40L, TRAJ6, GEN1, CCBE1, CAND1, FRS3, ENSG00000251604, IFITM1, ENSG00000176882, SIRPB1, SNORD95, KEAP1, LAPTM4B, ZC3H6, RNU6-178P, ENSG00000277752, C5orf22, ANKRD33BP1, ENSG00000256500, MIR4678, MED22, LOC124904695,
COPG1, GIT1, TXLNA, ZBED3, ZNF667-AS1, RALGAPA2, BMPR1A, RICTOR, AC013731.1, PRSS12, ENSG00000267436, ANKMY1, EXOC3L4, RUSF1-DT, GAS2L1, FAM120C, NELFB, CENPW, ENSG00000282097, DDX3Y, TUSC1, IFT81, TRIB2, PPIE, HDGFL2,
TCF7L2, GLIPR1, ENSG00000271380, SRP68, SPPL2A, TMEM143, CDIN1, B4GALT1-AS1, WDR59, UBXN4, TMEM120B, CYRIB, MYOM2, AL360012.1, MTHFD1L, SUN2, PDCD6, NEK6, ENSG00000238287, CCZ1B, FABP5P5, P2RY6, ZPLD2P, ENSG00000263709, FGFR2,
CPSF4L, RPL19, ENSG00000280331, CEP72, HOXB7, RFKP3, WDR36, ENSG00000268643, SPATA18, SLC9A7P1, BOLA3-DT, CIPC, EIF2B4, TSNAX, AC009686.1, ENSG00000261202, SAMD8, SEMA4C, MIR4421, ZNF563, AC087280.2, SDHB, PCDHB16, ZNF576, SNX12,
ENSG00000248511, POLD3, CCDC102A, DENND10, IGLV1-47, DNAJC11, LCT-AS1, INHBA, TRPM8, KCP, JRK, INTS9, TBC1D30, ZNF260, ADGRF1, DNAJC4, AC004706.1, NGDN, MOCS3, MEIS3, AC114956.3, SSRP1, SF3A2, EDC3, ELP6,
USP2, AC103952.1, ANXA3, SPACA6, RCL1, C2orf15, PSMB8, ENSG00000229388, PPM1H, ENSG00000272657, IL1B, LOC105377134, COQ2, COL21A1, ARHGAP15, HSD17B14, HS2ST1, TARID, CTNNBL1, GLB1L, PHB1, CSAD, ST13, AC009133.2, PADI2,
NLRC5, ADGRL3, LOC101928796, ZFAND6, AC063965.1, MT-TF, IL12A-AS1, STX11, MIR320C1, EMC10, AC015802.4, NONO, PITPNB, DMXL2, HSPA8, PRKAR1B, DYNLT2, ACY3, ENSG00000224063, ENSG00000228485, FANCE, RPL32P3, AUTS2, NOD1, TPM3,
ADGRL2, ZBTB16, HIC1, ZNF724, ZNF56P, PPCS, GUSB, ENSG00000239332, RTBDN, LRRC2-AS1, TRAPPC14, ENSG00000263917, PIPOX, ENSG00000226239, B4GALT5, DMC1, VDAC1, BICD1, LMNB2, C16orf95-DT, C6orf62, ENSG00000231881, TMED9, MIR4420, AC022509.4,
VASP, RNASEH1-DT, ADCY3, GNB1, SLC25A28, VPS25, DAB1, GATA6-AS1, ZMYND15, H4C13, CYSRT1, AL392172.1, ENSG00000119812, MTO1, ENSG00000167807, TRIM68, MIR638, ENSG00000230955, AFG3L1P, HTD2, LCMT1, ENSG00000273297, AL513523.4, LINC01567, KLHL21,
RNA5SP419, AC007384.1, ENSG00000250529, LRRC25, ENSG00000247373, AC090515.5, DOK3, PRSS16, HBS1L, UBAC1, GLB1, MAP1LC3A, ENSG00000265168, AC092068.1, TBC1D10B, KCNJ2-AS1, NETO1, PRSS22, FOXN2, LOC101928295, OSR2, MIR615, TRIP4, RBM4B, GPRC5D-AS1,
KCNN2, AL118558.3, MIEN1, NKAIN4, UBQLN4, ENSG00000196605, TBX6, CCDC85A, FJX1, PHF21B, PRCC, ZDHHC17, DNAJC22, NINJ2, CNIH1, PTGER1, LZTS1, ENSG00000237126, TMEM98, RPL38, NUPR1, TP53INP1, COPB2-DT, APOC1, PURA,
PIK3C2A, ADAP2, LIN28A, PMS2P3, TRAPPC8, TRIR, CENPF, TASOR2, ZNF480, PARVG, PLK1, PIERCE2, PTCH1, AP3M2, AL359710.1, ENSG00000278986, AC018761.3, ENSG00000273272, ATG4D, ENSG00000260729, ZNF664, BTG3, DDI2, LINC00685, FEM1B,
DTX3, VRTN, GTPBP2, KDSR, NOP9, ZNF774, KLKP1, P2RY11, SIRT5, ENSG00000279243, GSE1-AS1, MRPL57, ARL1, ASB16-AS1, AK5, RNF7, ZNF195, RNF167, IDS, CFAP298-TCP10L, JPX, MIR212, CYB5D1, LINC00680, ENSG00000203395,
GAST, TOR1AIP2, MRTFB, GPR132, ENSG00000225138, AC244453.1, ATRNL1, DENND1B, LOC389199, ZNF511, AC012676.1, KLHL17, EIF1AD, ARMC10, AL137060.3, TDP2, UBE4A, BBS9, FAM76A, RPL34, CADPS2, DIPK2A, ENSG00000248334, AL352984.1, ZNF628,
MIR3190, CD37, MRPS12, ENSG00000280187, SLC35D1, SERP2, ENSG00000261130, RMDN2, NEUROD1, BLMH, PLB1, UBE2Q2, UNC79, GOT1-DT, AC096558.2, ENSG00000248878, RNF32, FOXK1, ENSG00000259522, RNVU1-2A, CD247, AC126763.1, ENSG00000232480, ATF2, GPATCH2,
FAM217B, ZER1, SEC24A, CITED2, DCUN1D3, AP000282.1, NUDT21, ENSG00000267737, RAPGEF1, SPOCD1, ENSG00000250025, HIPK2, AC025754.1, REPS1, ITPR1, LANCL3, DNAJB5, AL138966.2, HTT, FAM193B, KDM5C, CCDC63, CAPNS1, LINC01270, ZNF134,
SLC30A9, RASAL2-AS1, CIRBP, ROM1, ZMYM3, P3H2-AS1, ENSG00000265342, VRK2, NSA2, ATP5MK, DOK4, ZNF268, SLC2A1-DT, RTN4R, TAGAP, RC3H1, CDH18, NMT2, SRSF4, CES2, NAGS, ENSG00000254699, RAI14, BMPER, GADD45A,
KCNS3, ACOX3, GCC2-AS1, LPIN1, AD000671.3, ENSG00000256852, MOCS2-DT, FOS, ENSG00000257327, CCDC184, KHDC4, GORAB, ABHD16A, RALGAPB, BARD1, GRN, TRIB3, GNG8, ENSG00000224786, CC2D2B, ENSG00000272273, AC010327.5, AP006287.2, UBE2F-SCLY, UBN2,
UBE2L5, C2CD3, TRUB2, ENSG00000279601, RIPK1, AL078587.1, C11orf52, B3GNT7, TTC21B, ENSG00000233483, RSF1, ENSG00000279884, CAPN14, ZNF616, NKIRAS2, CREG1, YPEL2, DNAJC19, KRTAP2-3, PFKP-DT, TMED4, MCM7, DUSP18, ENSG00000273961, PRKAR2B,
RPL17-C18orf32, ENSG00000214439, MAP7, BAZ2B-AS1, RRP1B, AC091564.2, LOC101929470, ROBO3, SLCO5A1-AS1, ROPN1L, ENSG00000282682, MIR155HG, RAB40C, ANAPC7, NEXN-AS1, LINC02356, SCARA3, AFAP1L1, C2orf78, FHAD1-AS1, COL6A3, EMSY-DT, CCDC62, LINC02593, NR2F1,
ENSG00000258633, ENSG00000230415, ENSG00000279407, SLC19A2, TTC39C-AS1, IRS2, SNCA, SOCS7, ENSG00000166848, SHISA4, TSPAN31, AC093702.1, RNU6-1105P, TRAJ12, AL512604.3, WBP11, GAS6, SRGAP1, DUSP4, ZNF687, EVC, NHLRC2, LGMN, AC092944.1, MIR3612,
AC090587.2, ENSG00000230155, MS4A8, NARF, BRD3, AC242426.3, CCDC87, ENSG00000228065, CEPT1, AC027031.2, ENSG00000213014, C1orf122, SMARCC1, PPM1N, ZNF829, MIR199A1, LRIG3-DT, SYNE1-AS1, TMCO6, PLPP2, OSCP1, ZNF529-AS1, CD46, COMMD3-BMI1, AC068790.6,
RPN2, RNA5SP22, AL354892.1, TAF13, ZNF518A, WSB2, LINC01815, ENSG00000237955, DCAF10, PCSK5, ARHGEF17, DCBLD2, FAM107B, CROCCP3, STAP2, LOC101927687, AL138916.1, ERI3, RNU6-1188P, GCGR, ACOT7, ABLIM3, MIER3, DACT1, AP002433.1,
MED19, FAM120A, RPL29, DOC2A, SLC25A5-AS1, PLCB4, ENSG00000230530, OVOL1, SLC67A1, LIPT2-AS1, ENSG00000258810, MAPK8, ENSG00000235910, PTDSS2, CSNK1G2, AL357078.1, HSPA12A, AFF4, TMEM203, SNORD59A, CRYL1, COL8A1, BCS1L, MRPL36, TMSB4X,
AC103808.3, CDR2, SMOC1, AL592166.1, ENSG00000280303, ZNF266, RAB20, ARL6, ZNF524, LINC01800, AC022201.2, LSP1P4, AC084018.2, NCOA4, TRAF3IP3, ECPAS, AC135279.4, STKLD1, HHIP, ALDH1A2, BAG3, CCDC159, DNMBP, ELAC1, EGR1,
TRRAP, FBXL17, AC211476.2, LSM7, RPS15P9, UBE2N, BICRA-AS2, KIF1A, ENSG00000275785, TAF9, ENSG00000253320, TRIM45, RMDN1, TMEM255A, BCL10, PSMB4, NEK3, ENSG00000281311, ADAM11, KCNQ5, ABHD14A-ACY1, ZNF471, ENSG00000281348, PHYHD1, MEI1,
NFKBIZ, THEM6, HS6ST3, DENND5B, MAPKAPK5, HOXB-AS3, PDXP, ENSG00000278863, CCDC141, AC026583.1, PRDM8-AS1, SGSM3, TMEM222, RUFY2, ACTG1P25, PRELID2, PPM1F, CYP51A1, GTPBP8, CACNA2D3, BDNF, LOC107985433, FAM149B1, RB1-DT, PITPNM2,
ELMO2, DERL3, COX11, AP2M1, B4GAT1-DT, ENSG00000227706, OOSP1P1, CCNE1, AP000936.1, TMEM161A, TAP1, ADAP1, ENSG00000267604, TGFB3, ENSG00000226604, LAD1, AL442128.2, INPP4B, ZFYVE21, SPATS2, EIF4G1, SEC61A1, AC098934.4, EPB41L3, FAM86FP,
HEXD, ENSG00000280116, SEC22C, EIF4EBP2, ENSG00000243024, YIF1A, ENSG00000176289, ATG4C, AP003064.2, STAG3, PCNX2, PXN-AS1, SCML1, IL2RG, PHAF1, MIR7845, SHISA2, COPS2, ATP1A1-AS1, CD99, AC134349.1, GNL3L, DR1, ENSG00000271714, EZR-AS1,
C21orf91, AL360270.3, TTC39B, RIOK1, MPV17L, LINC01730, SLC37A4, DHRS3, SMIM26, SEC61G-DT, SLC41A3-AS1, MSX1, ENSG00000257545, PLPP5, ANKRD49, WDR38, ENSG00000236591, CHDH, NRXN2, GPR39, HDAC3, BOLA1, MIR4733HG, OPRL1, BIN2,
CYBC1, ZNF142, LERFS, TRIP6, GMPR2, PLA2G12A, GTF2H2C, FLT3LG, LINC01260, R3HCC1L, TMEM150A, CA5B, SLC35C1, ASPSCR1, MELK, ENSG00000279692, NDOR1, LAMP1, PLEKHM3, MIR4482, FIZ1, TTC31, CDC42EP1, KLLN, DZANK1,
FAM21EP, DGCR6L, SHTN1, ENSG00000240216, FAM13B, LINC00473, CABP1-DT, RGS9, AL645608.4, MSL2, ENSG00000276100, TRAPPC5, ENSG00000282527, AGBL5, TNNC2, PIAS4, C10orf105, SRCIN1, ENSG00000255835, CRISPLD1, CNOT2, LOC101928499, SUPT7L, POLQ, MAP3K1,
ENSG00000231154, TRAPPC9, TMEM175, CAMSAP1, PLK3, CENPU, RHBDF2, PPFIBP2, VTI1B, ENSG00000273345, EIF3M, MT2A, MTERF2, SGCA, LIMD2, WDR26, ZNF442, SLC4A8-AS1, STX4, EIF2B3, RWDD1, PSMF1, MLF2, ZNF358, PROK2,
ARID4A, FBXO36, MT1X, SERINC3, CDK14, CHST11, LTBP3, APOBEC3D, MSANTD3, SORD, ENSG00000272438, ENSG00000267532, VDAC2, BLOC1S4, ZBTB47, LIAT1, HAUS6, ZNF225, CADM1, ENSG00000254732, R3HDM2-DT, LINC00173, TRIM35, MSANTD4, MIR4664,
CFAP53, AL358790.1, GAPVD1, GNAS-AS1, SIN3A, TFIP11, LINC02554, OTULIN-DT, AC005355.1, C2CD2L, GABRB1, HEATR4, GREM1, FCHSD2, COQ6, CDC37, AC022613.2, LMBR1L, TIFAB-AS1, SLC9A8, YARS2, DCAF11, AC003102.1, PRANCR, VCL,
RPS27L, ZNF254, NEDD4L, CCT7, ENSG00000171714, ZNF672, ENSG00000237753, S100A16, ZNF16, MRGPRF-AS1, NDUFA6, DGKQ, GNAO1-DT, TRIM51JP, TRAF1, LOC107987014, NCKIPSD, NUP155, TES, AL513314.1, ZNF703, LUM, LINC02268, COPS7B, ENSG00000271576,
HNRNPH1, TPP2, PLPBP, LRRC56, ANKRD12, ANKRD17, ZBTB44, RUSC1, AL157888.1, PPP6R3, ENSG00000242797, LINC01508, ATG12, SPRY1, SCARNA17, DIS3L2, ENSG00000139323, EDDM13, RNF157-AS1, RNU6-502P, ENSG00000249378, ZNF282, VWA8, IFRD2, SLC38A9,
SEPTIN7P13, POC1B-GALNT4, IFITM10, CYB561A3, GMDS-DT, CDRT15P3, KHDC1, ENTPD7, ZNF169, EXOSC10, ZP1, NOMO3, COG1, SNRK, ENSG00000253695, SCHIP1, FBXO22, KLHL7, TAMALIN, ENSG00000232909, ACTR3B, ENSG00000244300, Z99572.1, ARRDC3, OLA1,
SEC62, PABPC1L, SYNRG, LDLRAP1, AC123595.1, SPMIP4, PPP1R18, ENSG00000152926, ENSG00000259685, TIMP1, TEX26-AS2, PWWP2A, CD300LB, AC007996.1, ALG6, MEIG1, CTNNB1, AC004263.1, MTHFR, ENSG00000260285, AC120349.1, CACTIN-AS1, ZMPSTE24, SNORD13, LENG8,
COL9A2, BRK1, TRPM2, LOC124902280, ENSG00000249112, TIMM10, PPP1R16A, GREB1, ORAI3, GGT1, ENSG00000270136, TMEM94, ENSG00000246100, LSM1, LINC02961, LRRC63, BPHL, EMILIN2, ZNRF1, ARRB2, TNIK, BAG6, ZNF503, MIR4536-1, SPG11,
SLFN12, ENSG00000280302, TESK2, NCK1, TUSC3, PCCB, MIR3180-5, ENSG00000274934, PGAP2, CCDC81, DPY19L2P2, GREB1L, TENT5B, HPSE, LRRC46, MIR583HG, MGLL, LPCAT1, ENSG00000272086, HIGD2B, METTL6, GNPNAT1, TMEM51, LOC388282, WDR37,
ENSG00000273259, NMNAT2, TMEM254, PPP2R5E, SENP6, HIF1A, AC078909.1, LMLN, SLC39A8, ENSG00000279504, USO1, CCNDBP1, GCSH, AL022328.1, NAE1, ECI1, TSPAN19, AL645941.3, USP6NL, DAZAP2, ZFYVE9, ZNF319, CIT, HMGB3P22, AC138811.1,
YTHDF2, TMEM69, DUS3L, B4GALT2, SEPSECS, S100A1, METAP2, NPR1, NBPF25P, TRPT1, SKI, AC026202.2, ATG16L2, LOC100420534, NUBP2, AC245140.2, AC104187.1, NRIP1, ENSG00000212978, BCOR, TMEFF1, DDX59, AC010336.1, BEAN1-AS1, ZNF350,
COL9A3, AKAP8, GAS5, TBC1D12, AC008080.3, DPY19L4, VAMP8, ZNF816-ZNF321P, VSNL1, DHX38, C10orf88B, NAT1, DPPA4, FAM114A2, ARHGAP1, ENSG00000237945, ENSG00000217159, PCBP2, KIAA2012, MIR4746, NMD3, RTL8A, FAM185A, CIMIP6, RASGRF1,
TNFSF14, FLRT2-AS1, SCRN3, PTBP3, FMN2, FRMD4B, STON1-GTF2A1L, LINC00543, TRMU, ENSG00000239828, CTNND2, ENSG00000269014, RP9P, LRP5L, TAF5, ORMDL2, TOR3A, POMP, DENND1A, IFT46, KCNT1, LAT, ENSG00000277986, ABI1, CDC37L1-DT,
NRXN3, RABEP1, ENSG00000273299, PLAUR, ENSG00000277994, SIX5, GEMIN2, ENPP1, BCL7B, MAML3, ALG3, TMEM271, SNORA13, BAP1, SUN1, ANTXRL, AC010997.2, OSBPL5, SP7, DKKL1, ZBED6, ENSG00000278050, KRT18P3, LRRC37A11P, DUSP3,
CCDC14, APPL1, HEMK2, ZNF610, SALL1, NELFCD, MCFD2, WT1-AS, KCTD3, ZNF696, WDR45, RPA2, ZFYVE19, TSKU, ACP5, RFX5, ABCA17P, MT-TY, TMEM185A, ANKRD63, DNAJA4, ECE2, H4C2, ENSG00000229273, NDUFAF2P1,
LINC00937, CD27-AS1, KAZALD1, SLC16A14, NAPG, DNAJC9-AS1, PI4K2A, ENSG00000280233, ANKRD39, NPEPPSP1, UBR1, PRSS23, ENSG00000256591, ENSG00000196295, CES4A, BEND3, FAM124A, AUP1, IPPK, FHOD3, TCF20, ENSG00000214546, DCXR-DT, ENSG00000269749, DDX31,
MT-TM, ENSG00000279227, DMAP1, ENSG00000226756, NLGN2, LAMA3, ENSG00000204685, RGS9BP, HNRNPA1, AP001267.4, GPR176, NOP35P1, AC087239.1, MAP3K4-AS1, TNRC6A, FXR2, TIPE3, AL731577.2, ACY1, RNF2, EFNA3, PARD6B, MALSU1, DSTYK, AL596094.1,
GAB2, HARS1, LOC107986277, LRRC20, RSRC2, GCNT2, DCLRE1A, MRPS17P1, SRP72, ENSG00000235189, LILRB4, MAST3, LRRC8C, SMC3, COX15, MAU2, XRCC4, OSR1, LRTM1, MACF1, SELENOW, SNHG29, RTKN2, CRTC2, CCDC107,
MGARP, AC006483.2, SLC36A4, USP31, ENSG00000274322, LINC01607, ENSG00000267980, KGD4, ENSG00000259348, NKX2-5, EVL, TCHP, CSDE1, CEACAM22P, EHHADH, ENSG00000245958, SPAG5, S100A4, ENSG00000269181, ENSG00000258101, RSU1, LINC02420, CLPP, H2BC9, NLN,
CWF19L2, PAFAH1B3, FBXO48, CAPRIN1, LRBA, AC113189.1, RPL23AP8, CASP1, WDR33, LINC01266, LOC101929269, OSGEPL1-AS1, ENSG00000213406, RN7SL592P, DYNLT1, NSRP1, FAM111B, C9orf47, BAG4, LARP4B, ZC3H18, ENSG00000279119, POLR2C, SRFBP1, IFITM2,
LARP6, SRP14-DT, STUM, THAP7, ENSG00000259827, MDGA1, RWDD3, LOC392787, CPSF2, AC092112.1, PBDC1, AC022182.1, ENSG00000250344, WDR83OS, HSPA14, AMPD2, LAMA2, PSMD9, NAT10, ALKBH1, TMEM219, LINC03011, PDHB, TMEM41A, AC005837.4,
LYRM4, STK36, ENSG00000225446, CYP2A7, LINC01235, BAMBI, C9orf40, WDR54, NEMP2-DT, MAMDC4, SPAG9, CTDSPL2, ANXA4, VAPA, KIFC1, ENSG00000106540, RPS6KA2, PRMT5-DT, TIRAP, MECP2, RPSAP49, MIR584, NBPF9, AC083843.2, MLF1,
CCDC93, AC024560.1, EPC1, CASK, PIGS, CDC14B, AC005696.1, VLDLR-AS1, IFI30, TMEM230, ENSG00000237797, YIPF5, SLC39A6, MUCL3, ENSG00000280177, BROX, LOC107985876, MRTO4, TMCO4, CRABP2, ENSG00000236056, NOL7, GFRA1, VPS13D, CFAP96,
IL36B, AMPD3, GNPDA2, COMMD6, TXNRD1, PREP, ENSG00000273257, ENSG00000279833, RNF14, ETHE1, CCL3, PPM1D, PECR, GPATCH1, GPR148, MIER2, GLI1, GNAI1, DLGAP1-AS6, XRCC6, MAGOH-DT, ODAD1, DDX19A-DT, SERPINB1, EZH1,
ENSG00000269859, TIMM21, AC018521.7, ARL5C, ITGAX, ENSG00000269243, ALS2CL, KIF23, NARS1, RELA, AKT3, ENSG00000253688, ENSG00000266036, PELATON, ORC4, HMOX2, GGACT, P2RX5, PRPH, MTCH1, CD300C, LINC03057, TBX2, RNU2-17P, EIF2AK3-DT,
UBA6-DT, ENSG00000004866, GS1-24F4.2, STK3, GALM, TBC1D19, KIAA1586, STOML2, EVA1B, GNL2, ENSG00000255093, HLA-DMB, BACE1, ABCD3, AL356441.1, ENSG00000261002, AP000911.1, SMARCD3, TMEM123-DT, ENSG00000283253, NME4, CD3D, ZHX2, ZNF155, TPD52L1,
ATP2A1-AS1, AL645608.8, TIMM8B, FEM1C, CT69, ENSG00000280151, AL590787.1, TMEM9, GALT, MAP3K11, SNRNP40, MINCR, PCMT1, TNK2, ZNF182, ENSG00000280426, ENSG00000231369, ENSG00000247699, RARG, SHANK2, LMO7-AS1, MIR6720, IQGAP2, AL354892.2, ITGAE,
MET, AL359979.1, MTF2, RASSF8, RNU5D-1, ZSCAN31, SLAIN2, AC009163.7, ARL4D, FLJ13224, AP000640.1, TRA2A, ADAMTS3, PTPN2, SBF1, ENSG00000230185, ALMS1, HOXB9, CBLN1, ENSG00000240524, STX7, C5orf24, ENSG00000233246, HAND2, LOC105373888,
TLX1, VIRMA-DT, CNOT9, ENSG00000267360, CELSR3, MYO1G, HMGCR, ABHD18, ENSG00000265690, SLITRK4, PAIP2B, PRKD3-DT, PCLO, ZNF85, BCAT1, TRAK1, GPBP1, TLCD4-RWDD3, COL24A1, AC008406.3, PTAR1, ELOVL7, PRKAG3, VPS39, TMEM106A,
RABIF, MPRIP, ENSG00000268797, LINC00574, RPA1, JMJD6, SEC61B, DPP9, ENSG00000264860, MYB, CSF1, ENSG00000250629, DPPA4P2, SNORD22, DDX60L, TENT5C, SPMAP2, CCAR2, FZD2, LNCMB2, ENSG00000283580, PTCD1, FHL2, TAMM41, HILPDA,
ANK1, TMEM263-DT, AXDND1, PPP1R8, USP39, RCN2, LINC02135, AQP3, LOC100310782, NCBP3, CLIP4, IDH3B, CFAP52, TGFBR3L, TMEM183A, PHYHIP, AC063962.1, TBX15, ZBTB7B, SOBP, GEMIN7, DBI, INO80E, ENSG00000228043, ENSG00000248208,
PNISR, ENSG00000280333, BTBD2, ENSG00000272721, ZNF786, ZFP28, CRYGEP, NDUFB8, COA5, PLSCR1, LIN7B, BCLAF1, EI24, ZNF577, ACP1, ENSG00000231294, LINC02610, ONECUT1, ENSG00000275871, TM7SF3, SEMA3D, CSTBP1, BPTF, PINX1, TRGV5P,
BRD9, CHUK, LINC02596, LRRC28, DPH3, AC062015.1, UCHL3, RNLS, CD53, FNTB, KLC4, TRAF5, ENSG00000249240, ABLIM1, IFT52, AP001266.2, ZNF850-DT, PAQR5-DT, LOC101928392, FRMD6, HSF2BP, GAREM2, PDPR, WDR41, ENSG00000258474,
FSIP1, ENSG00000277511, SLC25A53, ENSG00000178734, ENSG00000230555, HOOK3, DNAJC21, CLASP1, Z82249.1, SYNGAP1, ENSG00000279450, AC091271.1, SHOC2, TSPAN17, FAM43A, PSCA, KIFAP3, DPY19L2P4, ARPC2, RPS27P30, MIR4458HG, SELENON, RHPN1-AS1, SAPCD2, YIPF7,
BRIX1, HOMER2, ENSG00000226853, XRN2, PAIP2, H2AC15, NEFM, PRPF6, DRICH1, PDE4C, NAMPT-AS1, HOXA10-HOXA9, SNRPF-DT, IFI44L, NAPEPLD, AC037459.3, NMRAL1, MAP3K21, AL357140.2, MIR3188, AL691403.2, ANKRD36, MAN2A1, LYPLA2, ENSG00000235911,
ROR1, CHKB-DT, ENSG00000230866, C19orf81, ZBTB41, ENSG00000202360, MRPS14, NLGN1, TSC1, FAM8A1, ZFP90, LYSMD1, LGALS8-AS1, TMEM274P, RHOJ, ENSG00000226864, TOB2, ENSG00000259404, ENSG00000227773, IL7R, SACS, SLC5A3, AATBC, RPL10, RPS10,
ENSG00000272410, ZFPL1, CUL3, H1-0, CSK, PGAP1, WWC2, LOC124906712, EEIG1, LINC02735, EEF1A1, MARCHF8, LINC02955, PODXL, CISD1, ENSG00000204860, LYPLA1, ARHGEF18, LRRC77P, DDIT3, ZSCAN32, LDLRAD4, RAP1GAP, ETAA1, CSF1R,
AL590302.1, RHOBTB3, ENSG00000254054, NDUFAF4, ENSG00000259130, ARID5B, CTSC, C3orf38, RNU6-1291P, FTCDNL1, AHDC1, FAM90A1, ELF4, RLN2, ARMC2, CCND1, DIAPH3, GPN1, SREBF1, OLIG2, SPAST, TNFRSF10A-DT, MIR6080, ZFX, DDX18,
CHAF1B, TRIM33, CSTPP1, KMT5A, KHDC1-AS1, ENSG00000260488, PIK3R5-DT, AC242842.1, ANAPC13, EIF1AX, CASD1, NOS3, PLEKHH2, RGS19, FBXO21, ENSG00000267881, ENSG00000216331, FGD6, ARHGAP42, CDYL2, AC108025.1, DCPH1, FAM227A, LINC01506, CCDC13,
ANKRD11, INSIG1-DT, VDR, ZNF799, RNY4, ENSG00000240429, SPATA33, LINC00941, LARP1, AC005523.1, DACT3-AS1, BLOC1S5-TXNDC5, BBS2, H2BC6, LINC00917, ENSG00000214265, GMFG, YY1AP1, ENSG00000262302, EIF5B, PTPN1, ACSL1, RUVBL1, ATE1, FAM221A,
ENSG00000259953, SYT8, ZNF780B, PLAAT1, RC3H2, SLC25A21, ANKDD1B, ENSG00000271361, RTN4IP1, LINC01271, ARHGAP29, BTBD1, AC090826.2, POU3F2
